Set: PMC7040073 F5
Species: Homo sapiens
Database: Enrichr library PFOCR Pathways 2023
Study: PMC7040073
Set type: genes read from a pathway figure of a published paper
Resource: https://pfocr.wikipathways.org/

Genes (9):
ACY1, ENO1, ENO1B, FAS, GPI, HAAO, KMO, PGD, PIGQ
